microRNA set: SERTAD1
Species: Homo sapiens
Database: miEAA, miRTarBase mature

microRNAs (39):
- hsa-miR-940
- hsa-miR-6513-5p
- hsa-miR-149-3p
- hsa-miR-30c-2-3p
- hsa-miR-485-5p
- hsa-miR-6884-5p
- hsa-miR-1910-3p
- hsa-miR-887-5p
- hsa-miR-450a-1-3p
- hsa-miR-3689c
- hsa-miR-4728-5p
- hsa-miR-4478
- hsa-miR-6808-5p
- hsa-miR-6801-5p
- hsa-miR-6883-5p
- hsa-miR-6779-5p
- hsa-miR-665
- hsa-miR-30c-1-3p
- hsa-miR-3689b-3p
- hsa-miR-1273h-5p
- hsa-miR-1827
- hsa-miR-1288-5p
- hsa-miR-3929
- hsa-miR-3913-5p
- hsa-miR-6799-5p
- hsa-miR-6788-5p
- hsa-miR-4649-3p
- hsa-miR-6893-5p
- hsa-miR-30b-3p
- hsa-miR-4514
- hsa-miR-4692
- hsa-miR-3122
- hsa-miR-3689a-3p
- hsa-miR-6780a-5p
- hsa-miR-6785-5p
- hsa-miR-7160-5p
- hsa-miR-6511a-5p
- hsa-miR-383-3p
- hsa-miR-7106-5p
